Organism: Homo sapiens
Source: Enrichr library PhenGenI Association 2021
Set type: genes mapped to variants associated with a trait
Resource: https://www.ncbi.nlm.nih.gov/gap/phegeni

Genes (63):
- TRIP12 (thyroid hormone receptor interactor 12)
- EYA1 (EYA transcriptional coactivator and phosphatase 1)
- TSPAN17 (tetraspanin 17)
- SH3BP4 (SH3 domain binding protein 4)
- TCF20 (transcription factor 20)
- ATP6V1G1P7 (ATPase H+ transporting V1 subunit G1 pseudogene 7)
- RPL17P25 (ribosomal protein L17 pseudogene 25)
- TMEM232 (transmembrane protein 232)
- SDHAF4 (succinate dehydrogenase complex assembly factor 4)
- TCERG1L (transcription elongation regulator 1 like)
- HUNK (hormonally up-regulated Neu-associated kinase)
- SPOCK3 (SPARC (osteonectin), cwcv and kazal like domains proteoglycan 3)
- ZNF516-DT (ZNF516 divergent transcript)
- EPC2 (enhancer of polycomb 2)
- MIR6082 (microRNA 6082)
- FNDC1 (fibronectin type III domain containing 1)
- TMEM44 (transmembrane protein 44)
- DENND1B (DENN domain containing 1B)
- SLC9A4 (solute carrier family 9 member A4)
- RPL7P45 (ribosomal protein L7 pseudogene 45)
- IPCEF1 (interaction protein for cytohesin exchange factors 1)
- UBBP3 (ubiquitin B pseudogene 3)
- RPS27AP16 (RPS27A pseudogene 16)
- SCUBE1 (signal peptide, CUB domain and EGF like domain containing 1)
- RPL23AP28 (ribosomal protein L23a pseudogene 28)
- PDE10A (phosphodiesterase 10A)
- CDH8 (cadherin 8)
- LINC00908 (long independently transcribed non-coding RNA 908)
- ASS1P13 (argininosuccinate synthetase 1 pseudogene 13)
- MKI67 (marker of proliferation Ki-67)
- PAX3 (paired box 3)
- RPL7P22 (ribosomal protein L7 pseudogene 22)
- HSPB1P1 (heat shock protein family B (small) member 1 pseudogene 1)
- SLC9A2 (solute carrier family 9 member A2)
- ZNF366 (zinc finger protein 366)
- RPL31P48 (ribosomal protein L31 pseudogene 48)
- TAGAP (T cell activation RhoGTPase activating protein)
- HNRNPCP9 (heterogeneous nuclear ribonucleoprotein C pseudogene 9)
- LSG1 (large 60S subunit nuclear export GTPase 1)
- LINC00882 (long independently transcribed non-coding RNA 882)
- HIGD1AP6 (HIG1 hypoxia inducible domain family member 1A pseudogene 6)
- CHCHD3P2 (coiled-coil-helix-coiled-coil-helix domain containing 3 pseudogene 2)
- HSP90AA6P (heat shock protein 90 alpha family class A member 6, pseudogene)
- DSCAM (DS cell adhesion molecule)
- TENT5A (terminal nucleotidyltransferase 5A)
- SERBP1 (SERPINE1 mRNA binding protein 1)
- HYDIN (HYDIN axonemal central pair apparatus protein)
- NFAM1 (NFAT activating protein with ITAM motif 1)
- GUCY1A2 (guanylate cyclase 1 soluble subunit alpha 2)
- RNA5SP170 (RNA, 5S ribosomal pseudogene 170)
- PCP4 (Purkinje cell protein 4)
- LOC101927668
- RPS26P35 (ribosomal protein S26 pseudogene 35)
- SLC25A6P6 (solute carrier family 25 member 6 pseudogene 6)
- TNFRSF11B (TNF receptor superfamily member 11b)
- C9orf57 (chromosome 9 open reading frame 57)
- EEPD1 (endonuclease/exonuclease/phosphatase family domain containing 1)
- RPS29P8 (ribosomal protein S29 pseudogene 8)
- HNF4G (hepatocyte nuclear factor 4 gamma)
- UNC5A (unc-5 netrin receptor A)
- FAM204A (family with sequence similarity 204 member A)
- P2RX7 (purinergic receptor P2X 7)
- OPRM1 (opioid receptor mu 1)

Gene list: Interleukin-8
